# Derlin-1-VIMP complex

Organism: Bos taurus
Source: Gene Ontology annotations
Aspect: cellular component
Evidence codes: IBA biological aspect of ancestor; IEA electronic annotation

A protein complex containing, in mammals, Derlin-1 and VCP-interacting membrane protein (VIMP). The complex links the p97/VCP-containing ATPase complex with Derlin-1 during translocation of protein substrates from the endoplasmic reticulum to the cytosol for degradation by the cytosolic proteasome.

Genes annotated directly (2):
- SELENOS (selenoprotein S): part of, IBA
- DERL1 (derlin 1): part of, IEA

Identifier: GO:0036502
Synonyms: Derlin-1/VIMP complex
Parent terms: is a membrane protein complex; is a endoplasmic reticulum protein-containing complex; part of endoplasmic reticulum membrane
